Organism: Homo sapiens
Source: DGIdb

Targets (55):
- AKT1 (AKT serine/threonine kinase 1): DTC
- AKT2 (AKT serine/threonine kinase 2): DTC
- BRSK1 (BR serine/threonine kinase 1): DTC
- CAMK1D (calcium/calmodulin dependent protein kinase ID): DTC
- CAMK2A (calcium/calmodulin dependent protein kinase II alpha): DTC
- CAMK2B (calcium/calmodulin dependent protein kinase II beta): DTC
- CAMK2D (calcium/calmodulin dependent protein kinase II delta): DTC
- CAMK2G (calcium/calmodulin dependent protein kinase II gamma): DTC
- CDK1 (cyclin dependent kinase 1): DTC
- CDK2 (cyclin dependent kinase 2): DTC
- CDK5 (cyclin dependent kinase 5): DTC
- DYRK3 (dual specificity tyrosine phosphorylation regulated kinase 3): DTC
- EGFR (epidermal growth factor receptor): DTC
- ERBB2 (erb-b2 receptor tyrosine kinase 2): DTC
- FER (FER tyrosine kinase): DTC
- FLT4 (fms related receptor tyrosine kinase 4): DTC
- GRK5 (G protein-coupled receptor kinase 5): DTC
- GSK3A (glycogen synthase kinase 3 alpha): DTC
- GSK3B (glycogen synthase kinase 3 beta): DTC
- JAK3 (Janus kinase 3): DTC
- KDR (kinase insert domain receptor): DTC
- LRRK2 (leucine rich repeat kinase 2): DTC
- LTK (leukocyte receptor tyrosine kinase): DTC
- MAP2K1 (mitogen-activated protein kinase kinase 1): DTC
- MAP4K4 (mitogen-activated protein kinase kinase kinase kinase 4): DTC
- MAP4K5 (mitogen-activated protein kinase kinase kinase kinase 5): DTC
- MARK3 (microtubule affinity regulating kinase 3): DTC
- MINK1 (misshapen like kinase 1): DTC
- MST1R (macrophage stimulating 1 receptor): DTC
- PDGFRB (platelet derived growth factor receptor beta): DTC
- PDPK1 (3-phosphoinositide dependent protein kinase 1): DTC
- PIM1 (Pim-1 proto-oncogene, serine/threonine kinase): DTC
- PIM2 (Pim-2 proto-oncogene, serine/threonine kinase): DTC
- PIM3 (Pim-3 proto-oncogene, serine/threonine kinase): DTC
- PKN2 (protein kinase N2): DTC
- PLK1 (polo like kinase 1): DTC
- PRKAA1 (protein kinase AMP-activated catalytic subunit alpha 1): DTC
- PRKCA (protein kinase C alpha): inhibitor; ChEMBL, GuideToPharmacology
- PRKCB (protein kinase C beta): inhibitor; ChEMBL, GuideToPharmacology
- PRKCD (protein kinase C delta): inhibitor; ChEMBL, GuideToPharmacology
- PRKCE (protein kinase C epsilon): inhibitor; ChEMBL, GuideToPharmacology
- PRKCG (protein kinase C gamma): inhibitor; ChEMBL, DTC
- PRKCH (protein kinase C eta): inhibitor; ChEMBL, GuideToPharmacology
- PRKCI (protein kinase C iota): inhibitor; ChEMBL, DTC
- PRKCQ (protein kinase C theta): inhibitor; ChEMBL, DTC, GuideToPharmacology
- PRKCZ (protein kinase C zeta): inhibitor; ChEMBL, DTC
- PRKD1 (protein kinase D1): inhibitor; ChEMBL
- PRKD3 (protein kinase D3): inhibitor; ChEMBL
- PRKG1 (protein kinase cGMP-dependent 1): DTC
- RPS6KA3 (ribosomal protein S6 kinase A3): DTC
- RPS6KB1 (ribosomal protein S6 kinase B1): DTC
- SGK2 (serum/glucocorticoid regulated kinase 2): DTC
- SLK (STE20 like kinase): DTC
- STK3 (serine/threonine kinase 3): DTC
- TAOK1 (TAO kinase 1): DTC

Compound: SOTRASTAURIN
